Set: LINC01133
Species: Homo sapiens
Database: Enrichr library lncHUB lncRNA Co-Expression
Set type: genes whose expression correlates most with the named gene across public RNA-seq samples
Resource: https://amp.pharm.mssm.edu/lnchub/

Genes (100):
- ABHD17C (abhydrolase domain containing 17C, depalmitoylase)
- ANKRD22 (ankyrin repeat domain 22)
- ANKRD40CL (ANKRD40 C-terminal like)
- ANXA10 (annexin A10)
- ARL14 (ARF like GTPase 14)
- ATP1B3 (ATPase Na+/K+ transporting subunit beta 3)
- B3GNT3 (UDP-GlcNAc:betaGal beta-1,3-N-acetylglucosaminyltransferase 3)
- B4GALT4 (beta-1,4-galactosyltransferase 4)
- BCL10 (BCL10 immune signaling adaptor)
- BCL2L14 (BCL2 like 14)
- BCL2L15 (BCL2 like 15)
- BTNL8 (butyrophilin like 8)
- C6orf132 (chromosome 6 open reading frame 132)
- CALML4 (calmodulin like 4)
- CDC42EP1 (CDC42 effector protein 1)
- CDC42EP5 (CDC42 effector protein 5)
- CKMT1A (creatine kinase, mitochondrial 1A)
- CKMT1B (creatine kinase, mitochondrial 1B)
- CLDN18 (claudin 18)
- CLDN23 (claudin 23)
- CLTB (clathrin light chain B)
- CORO2A (coronin 2A)
- CTSE (cathepsin E)
- CYP2S1 (cytochrome P450 family 2 subfamily S member 1)
- CYSTM1 (cysteine rich transmembrane module containing 1)
- DQX1 (DEAQ-box RNA dependent ATPase 1)
- DTX2 (deltex E3 ubiquitin ligase 2)
- ELF4 (E74 like ETS transcription factor 4)
- EPS8L3 (EPS8 signaling adaptor L3)
- FA2H (fatty acid 2-hydroxylase)
- FER1L6 (fer-1 like family member 6)
- FUT2 (fucosyltransferase 2 (H blood group))
- FUT3 (fucosyltransferase 3 (Lewis blood group))
- GALNT12 (polypeptide N-acetylgalactosaminyltransferase 12)
- GALNT3 (polypeptide N-acetylgalactosaminyltransferase 3)
- GATA6 (GATA binding protein 6)
- GCNT3 (glucosaminyl (N-acetyl) transferase 3, mucin type)
- GKN1 (gastrokine 1)
- GKN2 (gastrokine 2)
- GPX2 (glutathione peroxidase 2)
- INAVA (innate immunity activator)
- KCNK1 (potassium two pore domain channel subfamily K member 1)
- KLF2 (KLF transcription factor 2)
- KLF3 (KLF transcription factor 3)
- KLF4 (KLF transcription factor 4)
- KLF5 (KLF transcription factor 5)
- LAD1 (ladinin 1)
- LGALS9B (galectin 9B)
- LGALS9C (galectin 9C)
- LIPH (lipase H)
- LPCAT4 (lysophosphatidylcholine acyltransferase 4)
- LRRC1 (leucine rich repeat containing 1)
- LRRC66 (leucine rich repeat containing 66)
- MCU (mitochondrial calcium uniporter)
- MISP (mitotic spindle positioning)
- MST1R (macrophage stimulating 1 receptor)
- MYH14 (myosin heavy chain 14)
- NRARP (NOTCH regulated ankyrin repeat protein)
- OSBPL7 (oxysterol binding protein like 7)
- PDCD10 (programmed cell death 10)
- PHLDA2 (pleckstrin homology like domain family A member 2)
- PITX1 (paired like homeodomain 1)
- PLA2G10 (phospholipase A2 group X)
- PLAC8 (placenta associated 8)
- PLP2 (proteolipid protein 2)
- PLS1 (plastin 1)
- POF1B (POF1B actin binding protein)
- PTPRH (protein tyrosine phosphatase receptor type H)
- RAC1 (Rac family small GTPase 1)
- RAPGEFL1 (Rap guanine nucleotide exchange factor like 1)
- RFLNA (refilin A)
- RHBDL2 (rhomboid like 2)
- S100A10 (S100 calcium binding protein A10)
- S100A11 (S100 calcium binding protein A11)
- SACK1E (scaffolding CK1 anchoring protein E)
- SDCBP2 (syndecan binding protein 2)
- SH3BGRL3 (SH3 domain binding glutamate rich protein like 3)
- SH3RF2 (SH3 domain containing ring finger 2)
- SLC9A1 (solute carrier family 9 member A1)
- SPACA4 (sperm acrosome associated 4)
- STK38 (serine/threonine kinase 38)
- SULT1B1 (sulfotransferase family 1B member 1)
- TFF1 (trefoil factor 1)
- TICAM1 (TIR domain containing adaptor molecule 1)
- TLCD2 (TLC domain containing 2)
- TMEM238 (transmembrane protein 238)
- TMEM238L (transmembrane protein 238 like)
- TMEM54 (transmembrane protein 54)
- TMPRSS4 (transmembrane serine protease 4)
- TNFRSF11A (TNF receptor superfamily member 11a)
- TRNP1 (TMF1 regulated nuclear protein 1)
- TSPAN8 (tetraspanin 8)
- TTC22 (tetratricopeptide repeat domain 22)
- VILL (villin like)
- VSIG1 (V-set and immunoglobulin domain containing 1)
- VSIG2 (V-set and immunoglobulin domain containing 2)
- ZBTB7A (zinc finger and BTB domain containing 7A)
- ZBTB7C (zinc finger and BTB domain containing 7C)
- ZFPM1 (zinc finger protein, FOG family member 1)
- ZNF57 (zinc finger protein 57)
